HASPIN (Homo sapiens): relations recorded in curated interaction databases

HASPIN interacts with ACTN4 (IntAct/BioGRID) [PMID 32707033]; ADD1 (IntAct/BioGRID) [PMID 32707033]; AHNAK (IntAct/BioGRID) [PMID 32707033]; ANKS3 (BioGRID) [PMID 33961781]; APP (IntAct/BioGRID) [PMID 28514442, 33961781]; ARK2N (BioGRID) [PMID 33961781]; AURKB (BioGRID) [PMID 21658950]; BASP1 (IntAct/BioGRID) [PMID 32707033]; BRD4 (BioGRID) [PMID 30554943]; CACNA2D1 (IntAct/BioGRID) [PMID 32707033]; CAPZA1 (IntAct/BioGRID) [PMID 32707033]; CAPZB (IntAct/BioGRID) [PMID 32707033]; CD59 (IntAct/BioGRID) [PMID 32707033]; CDK1 (BioGRID) [PMID 24413556]; CEP89 (IntAct/BioGRID) [PMID 32707033]; CFAP184 (BioGRID) [PMID 33961781]; CIT (BioGRID) [PMID 31586073]; CLSTN1 (BioGRID) [PMID 33961781]; CNTN1 (IntAct/BioGRID) [PMID 32707033]; CORO1C (IntAct/BioGRID) [PMID 32707033]; CSNK1G1 (IntAct/BioGRID) [PMID 32707033]; CSNK1G2 (IntAct/BioGRID) [PMID 32707033]; CSNK1G3 (IntAct/BioGRID) [PMID 32707033]; CTR9 (BioGRID) [PMID 33961781]; DBN1 (IntAct/BioGRID) [PMID 32707033].
HASPIN interacts with DSG2 (IntAct/BioGRID) [PMID 32707033]; EEF1D (IntAct/BioGRID) [PMID 28514442, 33961781]; EHMT1 (IntAct/BioGRID) [PMID 26496610]; EPB41L2 (IntAct/BioGRID) [PMID 32707033]; EPB41L3 (IntAct/BioGRID) [PMID 32707033]; EZH2 (BioGRID) [PMID 27634302]; FBL (BioGRID) [PMID 26186194, 33961781]; FBXL6 (IntAct/BioGRID) [PMID 26496610]; FLOT1 (IntAct/BioGRID) [PMID 32707033]; FLOT2 (IntAct/BioGRID) [PMID 32707033]; FMNL3 (IntAct/BioGRID) [PMID 32707033]; FYN (IntAct/BioGRID) [PMID 32707033]; GLIPR2 (IntAct/BioGRID) [PMID 32707033]; GNAI1 (IntAct/BioGRID) [PMID 32707033]; GNAI2 (IntAct/BioGRID) [PMID 32707033]; GNAI3 (IntAct/BioGRID) [PMID 32707033]; GNAS (IntAct/BioGRID) [PMID 32707033]; GNB1 (IntAct/BioGRID) [PMID 32707033]; GNB2 (IntAct/BioGRID) [PMID 32707033]; GNG12 (IntAct/BioGRID) [PMID 32707033]; H1-7 (BioGRID) [PMID 33961781]; H2AB2 (BioGRID) [PMID 33961781]; H2AB3 (BioGRID) [PMID 33961781]; H3C1 (IntAct/BioGRID) [PMID 19918049, 21397507]; H3C10 (IntAct/BioGRID) [PMID 19918049, 21397507].
HASPIN interacts with H3C11 (IntAct/BioGRID) [PMID 19918049, 21397507]; H3C12 (IntAct/BioGRID) [PMID 19918049, 21397507]; H3C2 (IntAct/BioGRID) [PMID 19918049, 21397507]; H3C3 (IntAct/BioGRID) [PMID 19918049, 21397507]; H3C4 (IntAct/BioGRID) [PMID 19918049, 21397507]; H3C6 (IntAct/BioGRID) [PMID 19918049, 21397507]; H3C7 (IntAct/BioGRID) [PMID 19918049, 21397507]; H3C8 (IntAct/BioGRID) [PMID 19918049, 21397507]; HADHA (IntAct/BioGRID) [PMID 32707033]; HECTD3 (BioGRID) [PMID 33961781]; HERC5 (IntAct/BioGRID) [PMID 26496610]; HNRNPCL2 (BioGRID) [PMID 33961781]; HSF2BP (IntAct/BioGRID) [PMID 32296183]; HSP90AB1 (IntAct) [PMID 22939624]; IL17RA (IntAct/BioGRID) [PMID 28514442]; KPNA6 (IntAct/BioGRID) [PMID 26496610]; LIMA1 (IntAct/BioGRID) [PMID 32707033]; LRP1 (IntAct/BioGRID) [PMID 28514442, 33961781]; LYN (IntAct/BioGRID) [PMID 32707033]; MAGED4 (BioGRID) [PMID 33961781]; MAGED4B (BioGRID) [PMID 33961781]; MARCKSL1 (IntAct/BioGRID) [PMID 32707033]; MATR3 (IntAct/BioGRID) [PMID 26496610]; MCM3 (IntAct/BioGRID) [PMID 32707033]; MDFI (IntAct/BioGRID) [PMID 32296183].
HASPIN interacts with MKI67 (IntAct/BioGRID) [PMID 32707033]; MOXD1 (IntAct/BioGRID) [PMID 32707033]; MPRIP (IntAct/BioGRID) [PMID 32707033]; MYC (IntAct/BioGRID) [PMID 17314511]; MYH10 (IntAct/BioGRID) [PMID 32707033]; MYO1B (IntAct/BioGRID) [PMID 32707033]; MYO1C (IntAct/BioGRID) [PMID 32707033]; MYO1D (IntAct/BioGRID) [PMID 32707033]; NANOG (BioGRID) [PMID 26687479]; NCBP3 (IntAct) [PMID 26382858]; NEUROG3 (BioGRID) [PMID 33961781]; NSMCE4A (BioGRID) [PMID 33961781]; P4HA3 (IntAct/BioGRID) [PMID 28514442, 33961781]; PALM (IntAct/BioGRID) [PMID 32707033]; PDS5A (BioGRID) [PMID 28343969]; PDS5B (BioGRID) [PMID 28343969]; PHF5A (IntAct/BioGRID) [PMID 32707033]; PLK1 (BioGRID) [PMID 24413556]; PNMA2 (IntAct/BioGRID) [PMID 32707033, 33961781]; PPP1R12A (IntAct/BioGRID) [PMID 32707033]; PPP1R9A (IntAct/BioGRID) [PMID 32707033]; PPP1R9B (IntAct/BioGRID) [PMID 32707033]; PRC1 (BioGRID) [PMID 31586073]; PRNP (IntAct/BioGRID) [PMID 32707033]; RAC1 (IntAct/BioGRID) [PMID 32707033].
HASPIN interacts with RAD51 (BioGRID) [PMID 33961781]; RALA (IntAct/BioGRID) [PMID 32707033]; RBM4B (IntAct/BioGRID) [PMID 26186194, 28514442, 33961781]; RIGI (BioGRID) [PMID 32513696]; RP2 (IntAct/BioGRID) [PMID 32707033]; RPL28 (IntAct/BioGRID) [PMID 28514442]; RRAS2 (IntAct/BioGRID) [PMID 32707033]; S100A2 (BioGRID) [PMID 33961781]; SCIN (IntAct/BioGRID) [PMID 32707033]; SIRT6 (IntAct/BioGRID) [PMID 28514442, 34244565]; SMPDL3B (IntAct/BioGRID) [PMID 32707033]; SPTAN1 (IntAct/BioGRID) [PMID 32707033]; SPTBN1 (IntAct/BioGRID) [PMID 32707033]; SPTBN2 (IntAct/BioGRID) [PMID 32707033]; SQSTM1 (IntAct/BioGRID) [PMID 32707033]; SVIL (IntAct/BioGRID) [PMID 32707033]; TDRKH (BioGRID) [PMID 33961781]; THAP11 (IntAct/BioGRID) [PMID 26496610]; THBS3 (IntAct/BioGRID) [PMID 28514442, 33961781]; TMOD3 (IntAct/BioGRID) [PMID 32707033]; TNFRSF19 (IntAct/BioGRID) [PMID 28514442, 33961781]; TP53 (IntAct/BioGRID) [PMID 32707033]; TP73 (BioGRID) [PMID 33961781]; TRIM37 (BioGRID) [PMID 33961781]; TUB (BioGRID) [PMID 33961781].
HASPIN interacts with VIRMA (BioGRID) [PMID 29507755]; VTN (BioGRID) [PMID 33961781]; WDR1 (IntAct/BioGRID) [PMID 32707033]; WDR6 (IntAct/BioGRID) [PMID 32707033]; YES1 (IntAct/BioGRID) [PMID 32707033]; ZNF169 (IntAct/BioGRID) [PMID 28514442, 33961781]; ZNF324B (IntAct/BioGRID) [PMID 28514442, 33961781]; ZNF773 (BioGRID) [PMID 33961781]; ZZEF1 (BioGRID) [PMID 33961781].